# cyclin/CDK positive transcription elongation factor complex

Organism: Schizosaccharomyces pombe
Source: Gene Ontology annotations
Aspect: cellular component
Evidence codes: IBA biological aspect of ancestor

A transcription elongation factor complex that facilitates the transition from abortive to productive elongation by phosphorylating the CTD domain of the large subunit of DNA-directed RNA polymerase II, holoenzyme. Contains a cyclin and a cyclin-dependent protein kinase catalytic subunit.

Genes annotated directly (3):
- lsk1 (P-TEFb-associated cyclin-dependent protein kinase Lsk1): part of, IBA
- lsc1 (Lsk1 associated cyclin): part of, IBA
- pch1 (P-TEFB-associated cyclin T Pch1): part of, IBA

Further genes annotated to more specific terms (2):
cdk9, lsg1

Identifier: GO:0008024
Parent terms: is a transcription elongation factor complex; is a nuclear cyclin-dependent protein kinase holoenzyme complex; is a carboxy-terminal domain protein kinase complex
Child terms with annotated genes: P-TEFb complex (2); CTDK-1 complex (3)
